GO term: meiotic cell cycle
Species: Arabidopsis thaliana
Database: Gene Ontology annotations
Description: Progression through the phases of the meiotic cell cycle, in which canonically a cell replicates to produce four offspring with half the chromosomal content of the progenitor cell via two nuclear divisions.
Identifier: GO:0051321
Parent terms: is a cell cycle; is a reproductive process; part of sexual reproduction
Child terms with annotated genes: sexual sporulation (45); plant-type sporogenesis (45); meiotic cell cycle process (157)
Aspect: biological process
Evidence codes: IBA biological aspect of ancestor; IEA electronic annotation; IGI genetic interaction; IMP mutant phenotype; TAS traceable author statement

Genes annotated directly (24):
- ASY3 (asynaptic protein): acts upstream of or within, IMP PMID:22319460 | involved in, IEA
- AT1G64625 (Serine/threonine-protein kinase WNK (With No Lysine)-like protein): acts upstream of or within, IMP PMID:26382719
- AT5G23610 (DYAD protein): involved in, IEA
- ATM (Serine/Threonine-kinase ATM-like protein): acts upstream of or within, IMP PMID:12509526
- ATR (Ataxia telangiectasia-mutated and RAD3-like protein): acts upstream of or within, IGI with ATR PMID:18435824
- AtSPO22 (Tetratricopeptide repeat (TPR)-like superfamily protein): involved in, IEA
- BRCA2(IV) (BREAST CANCER 2 like 2A): acts upstream of or within, IMP PMID:15014444 | involved in, IEA
- BRCA2B (BRCA2-like B): acts upstream of or within, IMP PMID:15014444 | involved in, IEA
- DFO (uncharacterized protein): acts upstream of or within, IGI with MRE11 PMID:22694475
- DMC1 (DNA repair (Rad51) family protein): acts upstream of or within, TAS PMID:9025299
- FANCM (DEAD/DEAH box RNA helicase family protein): acts upstream of or within, IMP PMID:22547783
- HEI10 (RING/U-box superfamily protein): acts upstream of or within, IMP PMID:22844245
- HTR12 (Histone superfamily protein): acts upstream of or within, IMP PMID:21635586
- MCC1 (MEIOTIC CONTROL OF CROSSOVERS1): acts upstream of or within, IMP PMID:20230492
- MMD1 (RING/FYVE/PHD zinc finger superfamily protein): acts upstream of or within, IGI with MS5 PMID:26348709
- MS5 (Tetratricopeptide repeat (TPR)-like superfamily protein): involved in, IMP PMID:21119056
- RAD51C (RAS associated with diabetes protein 51C): acts upstream of or within, IMP PMID:15686518
- RFC1 (replication factor C1): acts upstream of or within, IMP PMID:22974522
- RMI1 (recQ-mediated instability protein (DUF1767)): acts upstream of or within, IMP PMID:19096507
- SMG7 (Telomerase activating protein Est1): acts upstream of or within, IMP PMID:18544632
- SPO11-2 (sporulation 11-2): acts upstream of or within, IMP PMID:17018031
- SWI1 (SWITCH1): involved in, IEA
- TOP3A (topoisomerase 3alpha): acts upstream of or within, IMP PMID:19096507
- XRCC3 (homolog of X-ray repair cross complementing 3 (XRCC3)): acts upstream of or within, IMP PMID:14726957

Genes annotated directly: involved in, IBA (12):
RPA70B, AT5G17410, AT3G43610, SPC98, AT2G05642, AT4G19130, RPA70C, GCP4, RPA70D, RPA1A, AT1G52950, AT1G20570

Further genes annotated to more specific terms (136):
RAD51D, ATMND1, CDC45, EME1A, AT5G47690, EMB25, AT2G30820, MYB22, AFH14, AHP2, LBD27, EMS1, PPX2, PHS1, PSS1, SKP1, RAD51, ATK1, MRE11, GCP2, ATB' BETA, SHOC1, CALS5, MLH3, AT5G57790,
SERK1, AT4G29560, AT5G15060, PPK1, AT5G65740, JASON, ATSPO11-1, AT2G33793, GAI, RAD54, AT1G12790, UVH1, AT5G18700, AT3G10440, AT1G11060, PRD1, AT2G33640, AT5G42740, ASY2, TRN2, AT1G20750, PKDM7D, TES, AT3G44960, QRT3,
GSL10, CDC2, MCM8, CYCA1;2, MKK6, MUS81, SAP, XRCC2, AT3G57060, AT5G10950, AT4G24710, PS1, WIH2, SUN1, AGP18, ESP, SPL8, AT5G04320, SUN2, AT3G20150, AT3G28370, SERK2, GSL8, AT4G31880, AT5G50930,
MSH4, AT5G44040, KINESIN-12B, MPK4, AT1G60460, AT4G18490, SAMBA, AT5G39770, XRI1, AT2G01990, MOB1-like, AT3G56250, SYN1, ZYP1a, AT1G20720, AT1G61030, AT3G60310, AT5G26290, AT4G15890, AT4G14970, HEB2, MPS1, AT2G33400, MSH5, AT1G33500,
RCK, SCC3, TOPII, CTF7, ASY1, TUBG1, WIH1, AT1G04030, PAKRP1, FU, MEI1, AGO9, AT1G78790, FLP, AT4G21820, UVI4-LIKE, NBS1, EME1B, RHL2, PRD3, ZYP1b, MYB100, RBR1, AT3G63480, PPX1,
RAD50, AXR1, ATB' ALPHA, AT1G48360, AT1G15940, AT1G61000, RGA1, MS2, SDS, PLC2, MYB88
